regulation of cilium beat frequency
Drosophila melanogaster, Gene Ontology annotations

Any process that modulates the frequency of cilium movement, the directed, self-propelled movement of a cilium.

Identifier: GO:0003356
Synonyms: regulation of microtubule-based flagellum beat frequency
Parent terms: is a regulation of cilium movement
Aspect: biological process
Evidence codes: IBA biological aspect of ancestor

Genes annotated directly (1):
- CG13436 (uncharacterized protein): involved in, IBA
